Organism: Candida dubliniensis CD36
Source: Gene Ontology annotations
Aspect: molecular function
Evidence codes: IEA electronic annotation

Genes annotated directly (3):
- RRP6: enables, IEA
- CD36_73050 (ATP-dependent RNA helicase): contributes to, IEA
- CD36_11570 (exosome catalytic subunit): enables, IEA

Further genes annotated to more specific terms (3):
- CCR4 (CCR4-NOT core exoribonuclease subunit)
- CD36_06370 (decapping nuclease)
- POP2 (CCR4-NOT core DEDD family RNase subunit)

GO term: RNA exonuclease activity
Catalysis of the sequential cleavage of mononucleotides from a free 5' or 3' terminus of an RNA molecule.
Identifier: GO:0004532
Synonyms: exoribonuclease activity
Parent terms: is a exonuclease activity; is a RNA nuclease activity
Child terms with annotated genes: RNA exonuclease activity, producing 5'-phosphomonoesters (2); 5'-hydroxyl dinucleotide hydrolase activity (1)
